RTN4 (Homo sapiens): relations recorded in MSigDB transcription factor motif sets

RTN4 has its expression controlled by AHR; AR; ARNT; BACH1; BACH2; FOXM1; HNF1A; HNF4A; IRF1; JUN; LEF1; MYB; MYC; NR2F2; PAX4; PITX2; POU1F1; POU6F1; PPARA; SOX9; SP1; SP3; SREBF1; TCF3.